Signature: Immune_Inomata04_15genes_down
Species: Homo sapiens
Database: GeneSigDB
Description: Table 1 Representative down-regulated transcripts in Cord Blood-derived mast cells in a study comparing the genes expressed in human mast cells (MCs) dervived from cord blood-derived cultured MCs, peripheral blood-derived cultured MCs and and differentiated adult-lung cultured MCs.
Tissue: Immune
Study organism: Human
Platform: affy_U133A
Source paper: PMID 15860227, Table1b1

Genes (15):
ASRGL1 C8G CCL23 CDC42BPA CFI DDO DICER1 FAIM2 FCER1A GAS7 LTBP3 MYRIP NRIP3 PHACTR2 SEC14L1
